Organism: Homo sapiens
Source: Enrichr library COMPARTMENTS Experimental 2025
Set type: proteins located in a subcellular compartment
Resource: https://compartments.jensenlab.org/Search

Genes (1000):
PLK4, ANKRD40, HTATSF1, MTA1, CCNT1, RBM22, SYNJ2, PSMD4, TSPAN18, GOPC, CHAMP1, INTS8, GOLM2, HSP90B1, HBP1, IDH3G, P4HA1, KRI1, WDHD1, SERTAD2, CEBPE, CRYL1, PSMB2, MORF4L1, WRNIP1,
GABPB2, PCDHB11, TBC1D23, ZFHX3, BBS7, NUP50, BMS1, HMGN3, HDAC6, ELMOD1, FTSJ3, MRPL45, FOXO3, FIP1L1, FBXO38, GTF3C6, ZNF200, SETDB1, FUBP1, NOLC1, MRPS9, TACO1, USP22, ADCY8, BPNT1,
TOR1AIP1, MTDH, CDKL5, PCNA, ETHE1, SAAL1, NOL8, POGLUT2, AMPD3, SYNE2, IBTK, PELP1, TARDBP, APBB2, KCTD20, LIFR, ZDBF2, PPM1K, GTF2I, PHF20, DNAJB6, RFK, BICRA, GTPBP8, KDM6B,
UQCRQ, BAZ2A, SIN3A, MCM7, TM2D1, MCPH1, UBXN7, EXOSC9, CCN2, GPATCH4, TOX2, UBA3, ZNF837, LRRC59, KNL1, GARIN5A, RAB29, SPACA9, DDX17, FBXO32, ARHGAP28, U2AF1, JUND, KHDC4, CSTF2,
RCN1, POLM, ETV4, ZNF142, CIC, MCM6, DMXL1, KCTD18, SRSF7, PTBP1, SLX9, ELOVL5, CPSF6, USO1, COG5, ALDOB, GOLGA4, KIF1C, CPOX, SEC61B, USF1, PUM3, NR5A2, BPGM, ELOF1,
TPR, ZNF800, YIPF3, GCC1, JPH4, THRAP3, TBX19, SMARCB1, ABL1, NOM1, DHX9, RNASE3, SUB1, RBM6, PFDN2, DNTTIP2, GLG1, ZNF76, NSMCE4A, FMR1NB, SARNP, BLOC1S6, EP300, TCEANC, CTBP1,
RPUSD3, TCF20, XRCC1, CAND1, CHTOP, VWA5B1, REXO1, LTV1, CDCA2, PTPRH, GBP5, AAMDC, TIMM9, PPIL4, PILRB, TKT, MICAL1, ZNF638, RCC1, TP53, IFT54, ARFGAP2, RAD9A, METTL17, LHFPL6,
CRTC2, DDX1, PPP4R3A, CCNL1, TSTD1, BOC, PRP4K, SCAF11, KIF20A, SUGP2, PSMA5, NME7, USP36, CELF1, MEIS1, XPO5, ORC3, BRD1, GNL2, VPS26C, WDR27, COPS3, TMEM87A, NOP56, OSCP1,
MORF4L2, DDX24, GFM2, MRPL41, NR3C1, CCDC137, MSRA, MAML1, MEPCE, PTPMT1, SDF4, MCMBP, MCM3, ZNF574, UTP6, ICE2, HDGFL2, FOXP1, DCAF11, HIBCH, IDH3A, BARX2, DDX5, NUP35, TARBP1,
CHD1L, LCK, SNW1, AKAP8, UBA1, ASXL2, ZNF207, TMEM18, SRRM1, TICRR, NIFK, CSE1L, ZMAT2, TSHZ1, TTC19, SLC35F4, PTPN1, SLC10A7, HNRNPA0, TMOD2, BYSL, RBM38, FAM9B, ALPK2, H2AC4,
MALSU1, GABPA, TCF7L1, CDHR3, SMTN, PLD5, CYB5R3, POLR2A, RNF169, RSL1D1, UCKL1, FDX1, SURF2, GATAD2A, GMEB1, AKAP1, TRMT44, NTAQ1, BCL9L, GPRIN2, RAMAC, DNAJC9, ZNF3, OBSCN, PUM1,
SETD1B, NOP58, TRIM8, ARFGEF1, LCORL, CARD8, TRIM3, TTC27, PMEPA1, POLN, ZMYM3, ZC3H4, FASTKD4, MAN1A2, ZNF862, ANLN, CREB1, PQBP1, SSBP1, SFXN1, LPCAT1, NDUFAF2, SCG2, CUL4B, TMF1,
DDX18, FBXO34, PUS3, NUP188, HEATR1, PES1, MUS81, ALDH16A1, IARS2, RRBP1, PCM1, SPAG7, RBM8A, PHACTR3, SCRN2, NUDT22, CFAP410, STC2, KIF4B, FAM3C, IRF2BPL, MOK, CHCHD3, NAALAD2, CDC25C,
CCDC136, CASP1, EYA3, BAD, SLC25A31, UBTF, QRICH1, COPE, TAF11, ACBD3, SLC38A10, ZC3H14, PCK2, FGF5, PUF60, BCORL1, HDAC1, PFKM, ACAD9, TMEM165, MEF2D, SPATA32, ZBTB11, ANAPC11, SRRT,
YLPM1, COX17, GORASP1, CENPQ, TBL3, HNRNPM, ACTL6B, MICOS10, NDUFV3, RASGRF1, TMEM144, EXOC4, JAKMIP2, HNRNPK, CHADL, HNRNPU, SMCR8, TOMM22, ACTL9, PSMD7, ZCCHC8, NDE1, RBM25, KAT6A, RRM2B,
NDUFB6, SLC25A13, SUPT5H, CCDC59, SRRM2, IMMT, NUMA1, RAD51, ADGB, BLZF1, PWWP2B, RBBP6, PRPF19, CTSB, CACTIN, ATP5F1B, SNRPA, TOMM70, ZNF821, PDHX, SERTAD4, PFKFB3, TAB1, MKX, FLOT2,
RBM27, CDC50A, NSFL1C, CLOCK, TNKS, ZNF148, HSPA9, MSL1, LRPAP1, ACY1, PPP2R5D, DAND5, RIMKLA, SUCLA2, CRYBG2, ERCC5, HEXIM1, VCF2, BUB3, PDIA3, BPTF, MMP1, ESF1, WTAP, SETD1A,
SMC5, ZCCHC7, TCIRG1, GOLGA8B, MEOX1, TBC1D22B, POLR1F, NCOR2, RRP1B, PROSER3, FOSL2, TBC1D12, ARHGEF10, CANX, H3C7, RALGPS2, SLC6A14, HDHD3, RAD17, HSPD1, PCMTD1, MAX, ETFA, GSDMC, ATG2B,
SLC67A2, GRSF1, CHCHD2, ATF7IP, MPHOSPH10, GALNT2, CTDP1, OGDH, PYURF, SFXN3, NLRP10, TXNRD1, GPALPP1, BAG4, H3-3B, OIP5, TDRD3, METTL14, SMAD3, CLPX, LBR, METTL16, PDZD2, HNRNPDL, SERHL2,
TRAP1, PPIG, SLC30A6, SOAT1, SUN2, KHDRBS1, NOP16, ZNF384, CFAP97, UBE4A, RFX7, SF3B6, FRMD6, COX5B, KHSRP, CAPN14, HNRNPR, HELQ, P4HA2, CWC22, PITRM1, MTA2, ATRX, B4GALT1, TESK2,
PDXDC1, CDKN2A, ECHS1, SUPT20H, ATP5ME, PPP1R13B, ZNF789, LYST, ARHGEF40, CBX5, ZSCAN21, SAMM50, SHMT2, MAPK11, RAD23B, PI3, PROX1, HMGXB3, RBM10, SECISBP2L, SF3A1, CELF2, MRE11, ALDH6A1, EPG5,
INTS6, CALU, EML3, RPS6KA6, POLR3A, MIER1, ZNF609, CD2, PKNOX1, SNRNP27, TOMM6, YAF2, DNMT3A, ZNF695, KIF16B, TMEM98, SHISA2, RUNX1, POLR3C, CGRRF1, ARID1A, OGFOD2, NASP, TINAGL1, MRPL10,
AKAP4, RARG, KRR1, EPS8, NUP153, ZNF287, TJAP1, CREBBP, LRRC23, PTCD3, NSDHL, PM20D1, NUP54, FRMD5, SKAP2, SOX9, ILF2, GRPEL1, SBNO1, HINT2, FLYWCH1, ZNF48, UHRF2, TET2, SCO1,
NOL7, RALY, ZNF280A, HSDL2, PHB2, CCDC86, GTPBP4, RBM5, ZFPL1, IWS1, DCAF4, LRRC71, HNRNPUL1, KNOP1, IP6K1, IFRD2, ADNP, ACD, RFC2, PPM1G, COASY, SFPQ, WBP11, TOMM20, PBX1,
GOLM1, GNAS, KDF1, SEC14L5, NEMP2, TMA16, SPATA31F1, COG7, GOLGA2, SCML1, THAP4, CLPP, NONO, XRCC5, TMEM94, BCLAF1, WDR3, CSTF1, WAPL, CDKL3, GOLGA1, MIPEP, DDX50, IDH3B, MAMDC4,
RECQL, GPATCH1, RBBP7, NKRF, MORC4, RARS1, PTPDC1, RGMA, TRIM52, PALB2, SYNJ2BP, RBM26, TAF15, HSF4, ZFTRAF1, TRIM28, CPLANE2, ANKRD1, GPX7, AKAP8L, OCIAD2, HDGF, MRPS2, PSMD6, TNRC18,
SMARCC2, EFNB2, TFAM, CRBN, CWC25, FAM135B, ITGAE, PHF20L1, RFC5, FUS, SP2, GARIN2, RSBN1L, SYCP2L, MASP2, MLF2, RNF2, PPIL2, TRIM42, DCXR, ZSCAN1, RBM15B, GDNF, ZSCAN20, USP35,
PHF3, BRD4, KASH5, WWTR1, KAZN, VEZF1, CDC27, SRSF11, RARB, ZFR2, HADH, RSL24D1, SLTM, XRCC6, DDX41, RACGAP1, GFOD2, CYP51A1, RAI1, ZNF514, UBR2, NUP88, POGZ, COX20, HS6ST2,
CHST12, SORBS2, EZHIP, SMARCE1, RANBP3, ODF2L, NELFCD, ATP6V1E1, EWSR1, MKI67, APOOL, SP3, EMD, ARMCX3, REC8, KHDRBS3, NCBP2, SIK3, JSRP1, PRPF4, ARMC10, MYBL2, PLPP4, POLR1G, RNASE12,
POLRMT, PLRG1, GPKOW, VAPB, INTS4, NCOR1, RBM48, LRPPRC, SIM2, PARN, CITED2, RBM33, FBXW11, RPS6KA2, PAK1IP1, STAC3, FADD, RPL12, SCAF8, THOC1, NPM1, KIAA0586, MGMT, FNDC1, TTF1,
CS, RBFOX2, CCDC47, DPF2, NACC1, MRTFB, ZNF317, ATP5IF1, DNAI1, CLCC1, POLDIP3, CMC2, PDIK1L, POLR3E, SF3B2, POMP, PDCD11, MTIF2, ZNF326, CPVL, FKBP5, MAVS, ACADM, PSIP1, DRAM2,
MRM2, DDIT3, TUFM, HADHA, RPS6KA5, NPAT, PRPF40A, TEFM, GNL3, CBLL1, NANS, GLYR1, TMEM69, API5, BSDC1, KCNF1, PJVK, RGS3, TMPO, NIPSNAP2, MRPS30, ZNF470, CCDC181, TNFAIP8, CCAR2,
YRDC, ARFGAP1, SNRPC, WRN, NUCB2, NOC2L, GADL1, PDE8A, HSPB8, RFC4, JUN, WWC1, TNFAIP1, CDC45, PPP1R8, TPGS2, GINM1, AKAP9, OXA1L, MCM4, USF3, CARD19, HDAC2, ZRANB2, TCOF1,
MDH2, MEF2C, FXYD5, TYW2, TAF5, ZBTB2, CDX2, BICRAL, PPP4R2, GOLGB1, RTN4, TOMM40, KCNQ2, SUGP1, RGN, TIMMDC1, FMNL3, IRF2, GOLIM4, KTN1, COX6B1, PPHLN1, BRCA2, STIM1, ZNF544,
NELFA, ZNF507, BTNL8, HNRNPC, MECP2, VAPA, ADPRS, TPD52, MRPS22, ZNF687, SAFB, NKTR, ANAPC2, MSH6, DDX56, MCRS1, FGFR4, NOP2, WIPF2, P4HB, POLR2I, FRS3, MRPL30, KGD4, TELO2,
COA3, LDLR, ICA1L, ZC3H18, GORASP2, SH3RF2, MTFR1L, WDR74, HDAC9, CEP63, CELF3, RCAN2, LPCAT2, FBXO44, NAXE, ZNF655, PAPOLA, CMTM2, TBP, HSPA6, SEPHS1, CCDC12, SNRPA1, BAG6, PGC,
CCAR1, WDR81, SON, KLHDC9, ERAP2, SCAF4, TECR, TGOLN2, SCAMP2, LUC7L3, DUT, CSGALNACT2, CDC26, FAM50A, RNF208, FAHD1, LRRC14, DCAF5, BCAP31, USP24, FOXP3, WDR5, NSMAF, RESF1, POLR3B,
NOL10, RPS6KB1, ZNF217, PRCC, HDHD5, U2AF2, SOX6, FBXL4, SRSF6, BARHL2, ZNF584, CWC27, ESS2, SGTA, SYAP1, SMARCC1, KLHDC3, URB1, FBXL12, PDS5A, TBL1XR1, RAD21, SSH3, CALHM3, ETFB,
QKI, TAF1, ARFIP1, KIF4A, ARGLU1, RFXANK, VPS13A, LRRC41, SETMAR, GRK6, EPHA6, IFI16, SYMPK, SETD7, PDS5B, PPP4R3B, H3-4, ZNF830, LMNB1, LMX1A, HIBADH, KIF20B, SF3A3, INTS12, HIVEP3,
GRPEL2, BRF2, SLC1A5, SETD5, ZBTB5, STK4, TADA2B, ODAD3, SART1, MORC3, DDX42, CCDC174, LFNG, SLITRK3, SAMD15, FKBP4, IRF2BP1, RBM12, EIF4H, VHL, POLR2F, EBNA1BP2, GPR132, FCER2, NPY

Gene set: INTRACELLULAR MEMBRANE-BOUNDED ORGANELLE
